Large Cell Carcinoma Of Lung
Homo sapiens, Harmonizome dataset DisGeNET Gene-Disease Associations

Link: https://www.disgenet.org/browser/0/1/0/C0345958
Set type: disease
Association: gene-disease associations curated from genetic association studies
Measurement: genetic association by data aggregation from genome-wide association and other genetic association studies

Genes (65):
- ABL1 (ABL proto-oncogene 1, non-receptor tyrosine kinase)
- ALPK3 (alpha kinase 3)
- ANKK1 (ankyrin repeat and kinase domain containing 1)
- ATR (ATR checkpoint kinase)
- BMX (BMX non-receptor tyrosine kinase)
- BRSK1 (BR serine/threonine kinase 1)
- BTK (Bruton tyrosine kinase)
- CALCA (calcitonin related polypeptide alpha)
- CAMK4 (calcium/calmodulin dependent protein kinase IV)
- CASK (calcium/calmodulin dependent serine protein kinase)
- CD276 (CD276 molecule)
- CDC42BPB (CDC42 binding protein kinase beta)
- CSF3 (colony stimulating factor 3)
- CXCR4 (C-X-C motif chemokine receptor 4)
- DCLK3 (doublecortin like kinase 3)
- DDR2 (discoidin domain receptor tyrosine kinase 2)
- EGFR (epidermal growth factor receptor)
- EPHA3 (EPH receptor A3)
- EPHA5 (EPH receptor A5)
- ERCC1 (ERCC excision repair 1, endonuclease non-catalytic subunit)
- FGFR1 (fibroblast growth factor receptor 1)
- GJA1 (gap junction protein alpha 1)
- GLB1 (galactosidase beta 1)
- HMGA1 (high mobility group AT-hook 1)
- HRAS (HRas proto-oncogene, GTPase)
- IGF1 (insulin like growth factor 1)
- IL18 (interleukin 18)
- IL2 (interleukin 2)
- IL6 (interleukin 6)
- KL (klotho)
- KRAS (KRas proto-oncogene, GTPase)
- LATS1 (large tumor suppressor kinase 1)
- LMTK2 (lemur tail kinase 2)
- MAP3K2 (mitogen-activated protein kinase kinase kinase 2)
- MAPT (microtubule associated protein tau)
- MMP13 (matrix metallopeptidase 13)
- MMP2 (matrix metallopeptidase 2)
- MTOR (mechanistic target of rapamycin kinase)
- MYO18B (myosin XVIIIB)
- NEK1 (NIMA related kinase 1)
- NIM1K (NIM1 serine/threonine protein kinase)
- NME1 (NME/NM23 nucleoside diphosphate kinase 1)
- NTRK1 (neurotrophic receptor tyrosine kinase 1)
- NTRK3 (neurotrophic receptor tyrosine kinase 3)
- PLAUR (plasminogen activator, urokinase receptor)
- POMC (proopiomelanocortin)
- POR (cytochrome p450 oxidoreductase)
- PROM1 (prominin 1)
- PTPRG (protein tyrosine phosphatase receptor type G)
- ROS1 (ROS proto-oncogene 1, receptor tyrosine kinase)
- RPS6KA6 (ribosomal protein S6 kinase A6)
- S100A12 (S100 calcium binding protein A12)
- SAT1 (spermidine/spermine N1-acetyltransferase 1)
- SCARB1 (scavenger receptor class B member 1)
- STK11 (serine/threonine kinase 11)
- STK33 (serine/threonine kinase 33)
- TRIB1 (tribbles pseudokinase 1)
- TRPM6 (transient receptor potential cation channel subfamily M member 6)
- TRRAP (transformation/transcription domain associated protein)
- TTBK1 (tau tubulin kinase 1)
- TTN (titin)
- UCN3 (urocortin 3)
- VEGFA (vascular endothelial growth factor A)
- VIM (vimentin)
- WNK3 (WNK lysine deficient protein kinase 3)
